Organism: Macaca mulatta
Source: Gene Ontology annotations
Aspect: molecular function
Evidence codes: IBA biological aspect of ancestor; IEA electronic annotation

Genes annotated directly (6):
- ERAL1: enables, IBA; IEA
- IMP4 (IMP U3 small nucleolar ribonucleoprotein 4): enables, IBA
- MCAT (malonyl-CoA-acyl carrier protein transacylase): enables, IEA
- MTERF4 (mitochondrial transcription termination factor 4): enables, IEA
- NOA1 (nitric oxide associated 1): enables, IBA; IEA
- WRAP53 (WD repeat containing antisense to TP53): enables, IEA

GO term: RNA folding chaperone
Binding to an RNA or an RNA-containing complex to assist the folding process.
Identifier: GO:0140691
Parent terms: is a molecular_function
